Gene set: PCI-15A
Species: Homo sapiens
Database: Harmonizome dataset COSMIC Cell Line Gene Mutation Profiles
Description: cell line derived from -666 (Catalogue of Somatic Mutations In Cancer)
Set type: cell line
Association: gene-cell line associations by mutation of gene in cell line
Measurement: gene mutation by data aggregation

Genes (344):
PRAMEF11, TSGA10IP, KANK2, TUBB7P, CPAP, RPL29P12, GFRA2, STEAP1, AHNAK2, MAP3K15, ASPH, TCIRG1, SEPTIN4, LOC541473, OR2H1, UTP20, SMYD5, SNED1, CACHD1, RHEBL1, VCAN, SLC9A6, TRIM2, SETMAR, OR8U3,
ZNF335, TP53, TSHZ3, ESCO1, FGF10, IPO5, TRANK1, ZNF626, FSCN3, LHPP, GABRR2, MTHFR, KIF14, PPP1R13B, SLC25A1, TMC1, TSHZ2, ARHGEF3, DUOX1, LAMA2, GPR158, GSTZ1, NLRP3, MED12L, ACTA2,
BPTF, GGA3, PARVB, PELO, PLA2R1, DHX57, AP2A1, ASB9, SDC2, MYH8, MAGI1, SIGLEC6, ADAMTSL4, DOCK1, SLC4A1, ENGASE, TNNT3, TDG, REL, CCDC91, CROT, GAA, AS3MT, CCDC54, ATG9A,
KIF4B, ZZEF1, NTMT1, IGSF22, RAI14, MXRA5, TMCO4, AHCTF1, CHRDL2, SAMD4A, MYH2, MIDN, TTC8, AKAP8, STK32B, ARHGAP11A, KNL1, USF2, EVX1, ORC2, SLC2A8, TACC2, ZIC1, TMPO, USP32,
KATNAL2, AHNAK, DYNC1H1, FKBP6, OR2A4, ATP13A2, TTLL1, FOLH1B, TIE1, SUSD5, SHKBP1, PNMA8B, RBM12B, NPPA, IFNA7, INTS14, BLM, SAMD9, GIGYF2, MAD2L2, SLC9C1, NEB, USP9Y, PLA2G3, LRRC43,
KNG1, DIDO1, ANKRD12, CACNA1S, SLC12A7, PC, KCNC1, TP53BP1, HTRA3, FASTKD5, PTCD1, CLCA4, NEDD4, ZNF569, OTOA, LPA, TRPV4, TBR1, KIAA1210, PIWIL4, PTOV1, SCARB1, LAMA1, SLC71A1, DUSP8,
NCOR1, PKHD1L1, LRRK1, MYH10, TMEM132C, OMD, OR4A13P, PHACTR4, CBY1, KIF24, PCDHA6, SMC4, SLCO5A1, BRF2, GANAB, CAD, MAP3K9, SSC5D, IL27RA, ATP5MF, PARD6G, KIF23, FHIP2B, PRSS48, RHOJ,
FAM47A, ARFGEF1, ZNF26, PCDH12, NWD1, SLC25A34, FIGN, SSTR2, INPP5D, ERICH1, DR1, FKBP15, AGAP6, CDKN2A, VAPA, SEMA5A, DPP10, FCRL4, SS18L1, LAT, ZNF207, NR3C2, IL1R2, ADGRG6, IAH1,
SPRTN, MAGED2, PDHX, KCNH3, PIK3R5, RNF40, APTX, POMT2, NFAT5, CD109, NR3C1, TMEM130, ABCG8, SERINC3, CHD2, COMP, SLC22A25, RP1L1, ZNF611, ASB16, TCP10L2, COL14A1, SGSM2, AK5, ZFHX3,
PTGFRN, DOCK9, BNIP1, EXOSC10, ADGRA1, ZNF655, TXLNGY, ERLIN1, FANCM, DNA2, MYO3A, KRT6A, HACD1, MACROD2, ESPN, TGFB2, STAU2, PRPS1L1, ATXN3, BANK1, CAPN13, DPY19L1, OR13C2, MARCKSL1, RPS12P22,
TNNI3K, HIVEP1, PTCH2, BDP1, CEACAM1, STRN3, IGSF21, PLXNA1, PRDM9, ELN, ACTC1, UBAC1, CATSPER1, PALS1, HTR2B, DNAH17, WDHD1, PDE3A, ARHGEF11, ACADVL, INPP5E, RFX1, ADCY2, FER1L6, PKN3,
P2RX3, MGAT4C, AMY2A, SMG1, CD22, CFAP251, ZNF683, CLCN2, CPNE5, CH25H, VWA1, SPHKAP, ING2, CCNA1, DEDD2, LTBP2, SHISA7, AGAP1, ROCK2, TTC6, NOTCH1, KLC1, MKI67, SIGLEC12, MPL,
EYA4, PLCD3, VCF2, ANK3, MOXD1, KIF1B, KRT8, MAPK10, COL20A1, NOB1, SLC35F1, MROH2A, NFATC2, SEMA5B, CHRNG, SLC34A3, LRP1B, FAM86C1P, ALPK3, AMBRA1, H2AC13, GALC, NOX3, GCKR, PPRC1,
THAP9, CCDC60, MUC16, CST3, ARHGAP5, KRTAP10-9, HELB, ARHGEF19, KCNH5, AJUBA, EDAR, UBXN11, ELAPOR2, MTERF4, GABRG1, ARHGEF10L, SLITRK5, CHRNB1, XPO5
